microRNA set: Zfp870
Species: Mus musculus
Database: miEAA, miRTarBase mature

microRNAs (2):
- mmu-miR-3093-5p
- mmu-miR-331-3p
